Organism: Homo sapiens
Source: Harmonizome dataset HMDB Metabolites of Enzymes
Set type: metabolite
Association: protein-metabolite associations by manual literature curation
Measurement: association by literature curation

Genes (46):
B3GALT5, B3GNT5, B4GALNT1, CD1A, CD1B, CD1C, CD1D, CD1E, CPTP, GBA2, GBGT1, GLTP, GLTPD2, GM2A, GPAA1, HEXA, HEXB, LBP, NEU1, NEU2, NEU4, NPC2, PIGA, PIGB, PIGC,
PIGF, PIGG, PIGH, PIGK, PIGL, PIGM, PIGN, PIGO, PIGP, PIGQ, PIGS, PIGT, PIGU, PIGV, PIGW, PIGX, PIGY, PIGZ, PLEKHA8, PLEKHA8P1, ST3GAL5

Gene list: Ganglioside GM3 (d18:1/18:0)
Link: http://www.hmdb.ca/metabolites/HMDB04845
